# extrinsic component of organelle membrane

Organism: Homo sapiens
Source: miEAA, miRPathDB GO Cellular component mature

microRNAs (1):
- hsa-miR-3614-3p
